Organism: Mus musculus
Source: miEAA, GO Annotations indirect mature

microRNAs (149):
- mmu-let-7b-5p
- mmu-miR-101a-3p
- mmu-miR-106a-5p
- mmu-miR-106b-5p
- mmu-miR-1187
- mmu-miR-1192
- mmu-miR-1194
- mmu-miR-1195
- mmu-miR-1198-5p
- mmu-miR-124-3p
- mmu-miR-124-5p
- mmu-miR-1264-3p
- mmu-miR-126a-3p
- mmu-miR-126a-5p
- mmu-miR-129-5p
- mmu-miR-133a-5p
- mmu-miR-134-5p
- mmu-miR-138-5p
- mmu-miR-140-3p
- mmu-miR-140-5p
- mmu-miR-142a-5p
- mmu-miR-145a-5p
- mmu-miR-146a-3p
- mmu-miR-146a-5p
- mmu-miR-148a-3p
- mmu-miR-154-5p
- mmu-miR-155-3p
- mmu-miR-15a-5p
- mmu-miR-16-5p
- mmu-miR-17-5p
- mmu-miR-181a-5p
- mmu-miR-181b-5p
- mmu-miR-185-5p
- mmu-miR-1894-5p
- mmu-miR-1897-5p
- mmu-miR-18a-5p
- mmu-miR-18b-5p
- mmu-miR-1912-3p
- mmu-miR-1928
- mmu-miR-1941-3p
- mmu-miR-1971
- mmu-miR-1981-5p
- mmu-miR-19b-3p
- mmu-miR-1a-3p
- mmu-miR-200c-3p
- mmu-miR-201-5p
- mmu-miR-202-3p
- mmu-miR-202-5p
- mmu-miR-208a-3p
- mmu-miR-20a-5p
- mmu-miR-20b-5p
- mmu-miR-210-3p
- mmu-miR-218-5p
- mmu-miR-219a-5p
- mmu-miR-21a-5p
- mmu-miR-221-3p
- mmu-miR-222-3p
- mmu-miR-223-3p
- mmu-miR-23b-3p
- mmu-miR-24-3p
- mmu-miR-26a-5p
- mmu-miR-27a-3p
- mmu-miR-27b-3p
- mmu-miR-290a-5p
- mmu-miR-291a-3p
- mmu-miR-292a-5p
- mmu-miR-294-5p
- mmu-miR-295-5p
- mmu-miR-298-5p
- mmu-miR-29b-3p
- mmu-miR-3065-5p
- mmu-miR-3072-3p
- mmu-miR-3089-5p
- mmu-miR-3092-3p
- mmu-miR-30b-5p
- mmu-miR-30e-5p
- mmu-miR-327
- mmu-miR-329-3p
- mmu-miR-335-3p
- mmu-miR-338-3p
- mmu-miR-339-5p
- mmu-miR-340-5p
- mmu-miR-343
- mmu-miR-344d-3p
- mmu-miR-344e-3p
- mmu-miR-3473c
- mmu-miR-34a-5p
- mmu-miR-34b-5p
- mmu-miR-362-3p
- mmu-miR-362-5p
- mmu-miR-369-3p
- mmu-miR-370-3p
- mmu-miR-374b-5p
- mmu-miR-376c-3p
- mmu-miR-378b
- mmu-miR-3966
- mmu-miR-410-3p
- mmu-miR-421-3p
- mmu-miR-425-5p
- mmu-miR-448-3p
- mmu-miR-466a-5p
- mmu-miR-466d-5p
- mmu-miR-466e-5p
- mmu-miR-466f-3p
- mmu-miR-466i-3p
- mmu-miR-466i-5p
- mmu-miR-466k
- mmu-miR-466l-5p
- mmu-miR-466n-3p
- mmu-miR-466n-5p
- mmu-miR-466p-5p
- mmu-miR-466q
- mmu-miR-467f
- mmu-miR-470-5p
- mmu-miR-494-3p
- mmu-miR-495-3p
- mmu-miR-497b
- mmu-miR-499-5p
- mmu-miR-501-5p
- mmu-miR-503-5p
- mmu-miR-5101
- mmu-miR-511-3p
- mmu-miR-5125
- mmu-miR-541-5p
- mmu-miR-592-5p
- mmu-miR-665-3p
- mmu-miR-669a-3-3p
- mmu-miR-669a-3p
- mmu-miR-669b-5p
- mmu-miR-669c-3p
- mmu-miR-669h-3p
- mmu-miR-669i
- mmu-miR-669j
- mmu-miR-669k-3p
- mmu-miR-669m-3p
- mmu-miR-669n
- mmu-miR-669o-3p
- mmu-miR-675-3p
- mmu-miR-687
- mmu-miR-706
- mmu-miR-709
- mmu-miR-712-5p
- mmu-miR-758-3p
- mmu-miR-7a-5p
- mmu-miR-7b-5p
- mmu-miR-804
- mmu-miR-9-5p
- mmu-miR-93-5p
- mmu-miR-98-5p

microRNA set: cell fate commitment (GO:0045165)
